GO term: L-methionine salvage
Species: Homo sapiens
Database: Gene Ontology annotations
Description: Any process that generates L-methionine from derivatives of it, without de novo synthesis.
Identifier: GO:0071267
Parent terms: is a amino acid salvage; is a L-methionine biosynthetic process
Aspect: biological process
Evidence codes: IBA biological aspect of ancestor; IDA direct assay; IEA electronic annotation; TAS traceable author statement

Genes annotated directly (5):
- BHMT (betaine--homocysteine S-methyltransferase): involved in, IDA (has input amino-acid betaine) PMID:18230605; IBA; IEA
- BHMT2 (betaine--homocysteine S-methyltransferase 2): involved in, IDA (has input S-methyl-L-methionine) PMID:18230605; IBA; IEA
- MRI1 (methylthioribose-1-phosphate isomerase 1): involved in, TAS
- MTR (5-methyltetrahydrofolate-homocysteine methyltransferase): involved in, IEA
- NIT2 (nitrilase family member 2): involved in, IDA PMID:22674578
